# GO0008294 calcium and calmodulin responsive adenylate cyclase activity

Organism: Homo sapiens
Source: miEAA, miRWalk GO mature

microRNAs (8):
- hsa-let-7b-5p
- hsa-miR-320a-3p
- hsa-miR-331-3p
- hsa-miR-182-5p
- hsa-miR-335-5p
- hsa-miR-423-3p
- hsa-miR-96-5p
- hsa-miR-124-3p
